Gene list: clubfoot
Species: Homo sapiens
Database: Harmonizome dataset GeneRIF Biological Term Annotations
Description: OMIM mapping confirmed by DO. [SN]. (Human Disease Ontology, DOID_11836)
Set type: biological term
Association: gene-biological term associations from literature-supported statements describing functions of genes
Measurement: association by literature curation

Genes (14):
CTNNB1, CYP1A1, EPHX1, MYH3, TNNT3, CHST14, CAND2, HOXD10, MTHFR, WNT7A, NAT2, PITX1, TBX4, TPM2
